Organism: Mus musculus
Source: miEAA, miRTarBase mature

microRNAs (5):
mmu-miR-329-3p, mmu-miR-124-3p, mmu-miR-3968, mmu-miR-362-3p, mmu-miR-1190

microRNA set: 3110082I17Rik
